Pathway: 5HT4 type receptor mediated signaling pathway
Species: Homo sapiens
Database: PANTHER Pathway, Enrichment Map gene sets
Identifier: P04376

Genes (18):
- GNG10 (G protein subunit gamma 10)
- GNB3 (G protein subunit beta 3)
- GNG2 (G protein subunit gamma 2)
- GNG12 (G protein subunit gamma 12)
- GNG3 (G protein subunit gamma 3)
- HTR4 (5-hydroxytryptamine receptor 4)
- GNGT2 (G protein subunit gamma transducin 2)
- GNG4 (G protein subunit gamma 4)
- GNG7 (G protein subunit gamma 7)
- GNB4 (G protein subunit beta 4)
- GNB2 (G protein subunit beta 2)
- GNG5 (G protein subunit gamma 5)
- ADCY2 (adenylate cyclase 2)
- GNG8 (G protein subunit gamma 8)
- GNAL (G protein subunit alpha L)
- GNB5 (G protein subunit beta 5)
- ADCY7 (adenylate cyclase 7)
- GNB1 (G protein subunit beta 1)
